GO term: morphogenesis of a branching epithelium
Species: Drosophila melanogaster
Database: Gene Ontology annotations
Description: The process in which the anatomical structures of a branched epithelium are generated and organized.
Identifier: GO:0061138
Parent terms: is a morphogenesis of a branching structure; is a morphogenesis of an epithelium
Child terms with annotated genes: branching morphogenesis of an epithelial tube (62)
Aspect: biological process
Evidence codes: IEA electronic annotation

Genes annotated directly (1):
- CG16952 (uncharacterized protein): involved in, IEA

Further genes annotated to more specific terms (62):
arm, Sec5, caps, noc, Moe, form3, esg, dmt, Rheb, dnd, Dsor1, foi, CG14933, Vha100-1, Slik, heca, Gyc76C, aPKC, shot, TSG101, dysf, Cds, pnt, ago, ttk,
VhaPPA1-1, VhaAC39-1, baz, Zpr1, tau, Vha13, Raf, Spn43Aa, stac, trn, ed, CCT3, rhea, Vha26, wg, gammaCOP, VhaAC39-2, put, Lam, bs, bnl, rl, btl, Nsf2, mTor,
seq, shg, Mkp3, Zyx, Ras85D, sty, Ptp4E, Hph, Ptp10D, Cdc42, par-6, pyd
